BC003965
Mus musculus, miEAA, miRTarBase mature

microRNAs (26):
- mmu-miR-129-5p
- mmu-miR-142a-5p
- mmu-miR-149-5p
- mmu-miR-185-5p
- mmu-miR-1b-5p
- mmu-miR-297a-5p
- mmu-miR-297b-3p
- mmu-miR-297b-5p
- mmu-miR-297c-5p
- mmu-miR-3082-3p
- mmu-miR-3473a
- mmu-miR-450b-5p
- mmu-miR-466a-3p
- mmu-miR-466b-3p
- mmu-miR-466c-3p
- mmu-miR-466d-3p
- mmu-miR-466e-3p
- mmu-miR-466f-3p
- mmu-miR-466l-3p
- mmu-miR-466m-3p
- mmu-miR-466o-3p
- mmu-miR-466p-3p
- mmu-miR-467g
- mmu-miR-5113
- mmu-miR-760-3p
- mmu-miR-882
